# nemaline myopathy 5C

Organism: Rattus norvegicus
Source: Rat Genome Database disease ontology annotations
Evidence codes: ISO sequence orthology

A nemaline myopathy that has material basis in autosomal dominant inheritance of a homozygous or compound heterozygous mutation in the TNNT1 gene on chromosome 19q13.

Genes annotated directly (1):
- Tnnt1 (troponin T1, slow skeletal type): ISO from OMIM; ISO from ClinVar PMID:28492532

Identifier: DOID:0081375
Synonyms: NEM5C; NEMALINE MYOPATHY 5C, AUTOSOMAL DOMINANT
Parent terms: is a autosomal dominant disease; is a nemaline myopathy 5
